status epilepticus
Saccharomyces cerevisiae S288C, Alliance of Genome Resources disease annotations

A prolonged seizure or seizures repeated frequently enough to prevent recovery between episodes occurring over a period of 20-30 minutes. The most common subtype is generalized tonic-clonic status epilepticus, a potentially fatal condition associated with neuronal injury and respiratory and metabolic dysfunction. Nonconvulsive forms include petit mal status and complex partial status, which may manifest as behavioral disturbances. Simple partial status epilepticus consists of persistent motor, sensory, or autonomic seizures that do not impair cognition (see also EPILEPSIA PARTIALIS CONTINUA). Subclinical status epilepticus generally refers to seizures occurring in an unresponsive or comatose individual in the absence of overt signs of seizure activity. (From N Engl J Med 1998 Apr 2;338(14):970-6; Neurologia 1997 Dec;12 Suppl 6:25-30)

Identifier: DOID:1824
Synonyms: absence status; Complex Partial Status Epilepticus; Electrographic Status Epilepticus; Generalized Convulsive Status Epilepticus; Generalized Status Epilepticus; grand mal status
Parent terms: is a epilepsy
Evidence codes: IEA electronic annotation

Associated genes (38):
- SSA3 (Hsp70 family ATPase SSA3): marker via orthology, IEA based on HSPA1A (Hsa)
- SMP1 (Smp1p): marker via orthology, IEA based on Mef2c (Rno)
- ADP1 (putative ATP-dependent permease ADP1): marker via orthology, IEA based on Abcg2 (Rno)
- RLM1 (Rlm1p): marker via orthology, IEA based on Mef2c (Rno)
- TOR2 (phosphatidylinositol kinase-related protein kinase TOR2): implicated via orthology, IEA based on Mtor (Rno)
- SST2 (GTPase-activating protein SST2): marker via orthology, IEA based on Rgs4 (Rno)
- SSA4 (Hsp70 family chaperone SSA4): marker via orthology, IEA based on HSPA1A (Hsa)
- HTA1 (histone H2A): implicated via orthology, IEA based on H2ax (Rno)
- VPS30 (beclin 1): marker via orthology, IEA based on Becn1 (Rno)
- TOK1 (Tok1p): marker via orthology, IEA based on Kcnk3 (Rno)
- YCF1 (ATP-binding cassette glutathione S-conjugate transporter YCF1): marker via orthology, IEA based on Abcc2 (Rno)
- SSA2 (Hsp70 family chaperone SSA2): marker via orthology, IEA based on HSPA1A (Hsa)
- FZO1 (mitofusin): marker via orthology, IEA based on Mfn1 (Rno)
- BPT1 (ATP-binding cassette bilirubin transporter BPT1): marker via orthology, IEA based on Abcc2 (Rno)
- IDP3 (isocitrate dehydrogenase (NADP(+)) IDP3): implicated via orthology, IEA based on Idh2 (Rno)
- AQY1 (Aqy1p): implicated via orthology, IEA based on Aqp4 (Rno) | marker via orthology, IEA based on Aqp1 (Rno)
- MIP1 (DNA-directed DNA polymerase gamma MIP1): marker via orthology, IEA based on Polg (Rno)
- SSA1 (Hsp70 family ATPase SSA1): marker via orthology, IEA based on HSPA1A (Hsa)
- HES1 (oxysterol-binding protein related protein HES1): marker via orthology, IEA based on Osbpl2 (Rno)
- MRK1 (putative serine/threonine protein kinase MRK1): marker via orthology, IEA based on Gsk3b (Rno)
- RIM11 (serine/threonine protein kinase RIM11): marker via orthology, IEA based on Gsk3b (Rno)
- SOD2 (superoxide dismutase SOD2): marker via orthology, IEA based on Sod2 (Rno)
- HEM2 (porphobilinogen synthase HEM2): marker via orthology, IEA based on Alad (Rno)
- TOR1 (phosphatidylinositol kinase-related protein kinase TOR1): implicated via orthology, IEA based on Mtor (Rno)
- OGG1 (8-oxoguanine glycosylase OGG1): marker via orthology, IEA based on Ogg1 (Rno)
- IDP2 (isocitrate dehydrogenase (NADP(+)) IDP2): implicated via orthology, IEA based on Idh2 (Rno)
- UGA1 (4-aminobutyrate transaminase): implicated via orthology, IEA based on Abat (Rno)
- DAL1 (allantoinase): marker via orthology, IEA based on Dpysl2 (Rno)
- PAC1 (Pac1p): marker via orthology, IEA based on Pafah1b1 (Rno)
- PKC1 (protein kinase C): marker via orthology, IEA based on Prkcb (Rno)
- TEL1 (DNA-binding protein kinase TEL1): marker via orthology, IEA based on Atm (Rno)
- PTP3 (tyrosine protein phosphatase PTP3): marker via orthology, IEA based on Ptprz1 (Rno)
- RAT1 (ssRNA exonuclease RAT1): marker via orthology, IEA based on Xrn2 (Rno)
- HMX1 (Hmx1p): marker via orthology, IEA based on Hmox1 (Rno)
- KES1 (oxysterol-binding protein KES1): marker via orthology, IEA based on Osbpl2 (Rno)
- STE6 (ATP-binding cassette a-factor transporter STE6): marker via orthology, IEA based on Abcb1b (Rno)
- COF1 (cofilin): marker via orthology, IEA based on Cfl1 (Rno)
- YLL053C (uncharacterized protein): marker via orthology, IEA based on Aqp1 (Rno)
